# Conventional dendritic cell 1(cDC1), Blood

Organism: Homo sapiens
Source: CellMarker 2.0
Tissue: Blood
Condition: normal

Marker genes (6):
- THBD (thrombomodulin): reported as CD141; review (PMID 31156637)
- HLA-DR: review (PMID 31156637)
- CD33 (CD33 molecule): review (PMID 31156637)
- XCR1 (X-C motif chemokine receptor 1): review (PMID 31156637)
- CADM1 (cell adhesion molecule 1): review (PMID 31156637)
- CLEC9A (C-type lectin domain containing 9A): experiment (PMID 34128959)

Papers: Human Dendritic Cell Subsets, Ontogeny, and Impact on HIV Infection. Frontiers in immunology 2019 (PMID 31156637) | Multi-omic profiling reveals widespread dysregulation of innate immunity and hematopoiesis in COVID-19. The Journal of experimental medicine 2021 (PMID 34128959)
